Organism: Saccharomyces cerevisiae S288C
Source: Gene Ontology annotations
Aspect: biological process
Evidence codes: IBA biological aspect of ancestor; IDA direct assay

Genes annotated directly (2):
- RRP8 (25S rRNA (adenine645-N1)-methyltransferase): involved in, IBA
- HXK2 (hexokinase 2): involved in, IDA PMID:11311123

GO term: regulation of transcription by glucose
Any process involving glucose that modulates the frequency, rate or extent or transcription.
Identifier: GO:0046015
Parent terms: is a regulation of DNA-templated transcription
